Organism: Canis lupus familiaris
Source: Gene Ontology annotations
Aspect: biological process
Evidence codes: IBA biological aspect of ancestor; IEA electronic annotation

Genes annotated directly (2):
- EPAS1 (endothelial PAS domain protein 1): involved in, IBA
- HIF1A (hypoxia inducible factor 1 subunit alpha): involved in, IBA; IEA

Genes annotated directly: involved in, IEA (4):
AQP11, CIAO3, EGLN1, SOD2

GO term: intracellular oxygen homeostasis
A homeostatic process involved in the maintenance of a steady state level of oxygen within a cell.
Identifier: GO:0032364
Synonyms: cellular oxygen homeostasis
Parent terms: is a intracellular chemical homeostasis
